Organism: Homo sapiens
Source: DGIdb

Targets (10):
- SCN10A (sodium voltage-gated channel alpha subunit 10): blocker; ChEMBL
- SCN11A (sodium voltage-gated channel alpha subunit 11): blocker; ChEMBL
- SCN1A (sodium voltage-gated channel alpha subunit 1): blocker; ChEMBL
- SCN2A (sodium voltage-gated channel alpha subunit 2): blocker; ChEMBL
- SCN3A (sodium voltage-gated channel alpha subunit 3): blocker; ChEMBL
- SCN4A (sodium voltage-gated channel alpha subunit 4): blocker; ChEMBL
- SCN5A (sodium voltage-gated channel alpha subunit 5): blocker; ChEMBL
- SCN7A (sodium voltage-gated channel alpha subunit 7): blocker; ChEMBL
- SCN8A (sodium voltage-gated channel alpha subunit 8): blocker; ChEMBL
- SCN9A (sodium voltage-gated channel alpha subunit 9): blocker; ChEMBL

Compound: QUINIDINE GLUCONATE
